MP_ABNORMAL_TELA_CHOROIDEA_MORPHOLOGY
Mus musculus, MSigDB 2026.2.Mm, Mammalian Phenotype Ontology

any structural anomaly of that portion of the brain pia mater that covers the ependymal roof or, in the case of the lateral ventricle, medial wall of a cerebral ventricle; vascularized tela choroidea is choroid plexus

Exact source: MP:0013306

Members (48):
Trip6 Slc4a10 Zic5 Zfp423 Itgb1 Tubb4b Morc2a Foxc1 Pdcd6ip E2f5 Psph En1 Wdr11 Pax2 Psap Chtop Smpd1 Dmrta2 Nek1 Brd2 Trp53bp2 Manba Gbx2 Lpo Gli3
Tubb2b Col18a1 Foxj1 Lrp2 Ccr6 Ulk4 Chmp1a Slc29a4 Erbb3 Trp73 Pfdn5 Apaf1 Prdm16 B9d2 Fuz Lipa Patz1 Cep55 Sdccag8 Lhx5 Plxnb2 Otx2 Neu1
